Organism: Arabidopsis thaliana
Source: Gene Ontology annotations
Aspect: molecular function
Evidence codes: IBA biological aspect of ancestor; IEA electronic annotation

Genes annotated directly (2):
- MSH2 (MUTS homolog 2): contributes to, IBA | enables, IEA
- MSH7 (MUTS homolog 7): contributes to, IBA | enables, IEA

Genes annotated directly: enables, IEA (21):
XRCC2, RAD51, AT3G32920, MSH5, DMC1, AT5G54090, XRCC3, RAD51B, MLH3, RECA3, MSH4, AT5G50340, RAD51D, PMS1, AT1G65070, MLH1, MSH6, RAD51C, RECA2, MSH3, RECA1

GO term: ATP-dependent DNA damage sensor activity
A molecule that recognises toxic DNA structures, and initiates a signaling response, driven by ATP hydrolysis.
Identifier: GO:0140664
Synonyms: ATP-dependent DNA damage sensing activity
Parent terms: is a ATP-dependent activity, acting on DNA; is a DNA damage sensor activity
